# ATP-dependent activity, acting on DNA

Organism: Caenorhabditis elegans
Source: Gene Ontology annotations
Aspect: molecular function
Evidence codes: IBA biological aspect of ancestor; IDA direct assay; IEA electronic annotation

Catalytic activity that acts to modify DNA, driven by ATP hydrolysis.

Genes annotated directly (9):
- F54E12.2 (Transcription termination factor 2): enables, IBA
- him-6 (RecQ-like DNA helicase blm-1): enables, IDA PMID:25036527
- rad-51 (DNA repair protein RAD51 homolog): enables, IDA PMID:17483448; IEA; IBA
- rad-54.L (DNA repair and recombination protein RAD54-like): enables, IDA PMID:30710866
- rfc-3 (Replication factor C subunit 3): enables, IEA
- rfs-1 (RAD51-like protein 1): enables, IBA
- ruvb-1 (RuvB-like 1): enables, IEA
- ruvb-2 (RuvB-like 2): enables, IEA
- T23H2.3 (Transcription termination factor 2): enables, IBA

Further genes annotated to more specific terms (58):
mcm-3, pif-1, chd-7, msh-2, twnk-1, K02F3.12, mcm-2, xpd-1, mcm-7, xpb-1, mcm-6, wapl-1, him-14, chl-1, R03D7.2, pms-2, xnp-1, csb-1, C11G6.2, rfc-2, mlh-1, spo-11, cku-80, cku-70, chd-3,
rtel-1, wrn-1, mcm-5, smg-2, btf-1, isw-1, rcq-5, smrd-1, rad-54.L2, dog-1, rad-54.B, F11C3.1, F53H4.6, C08F8.2, msh-6, top-2, helq-1, mcm-4, R05D3.12, chd-1, rfc-1, rha-1, swsn-4, F44B9.8, pqn-15,
cin-4, T19C9.10, let-418, dna-2, smrc-1, msh-5, Y116F11A.1, rfc-4

Identifier: GO:0008094
Synonyms: adenosinetriphosphatase (DNA-dependent); ATPase activity, acting on DNA; ATPase, acting on DNA; DNA dependent ATPase activity; DNA-dependent adenosinetriphosphatase activity; DNA-dependent ATPase activity
Parent terms: is a catalytic activity, acting on DNA; is a ATP-dependent activity
Child terms with annotated genes: DNA helicase activity (33); DNA clamp loader activity (5); DNA topoisomerase type II (double strand cut, ATP-hydrolyzing) activity (4); DNA translocase activity (2); ATP-dependent DNA/DNA annealing activity (1); ATP-dependent protein-DNA unloader activity (1); ATP-dependent chromatin remodeler activity (13); ATP-dependent DNA damage sensor activity (8)
